Organism: Homo sapiens
Source: miEAA, NPInter precursor

microRNAs (1):
- hsa-mir-6807

microRNA set: KIAA1984-AS1
